SSTR1 (Homo sapiens): relations recorded in curated interaction databases

SSTR1 interacts with ARL8B (BioGRID) [PMID 33961781]; CORT (BioGRID/HPRD) [PMID 9125122, 9205124]; CYP51A1 (BioGRID) [PMID 33961781]; DLG1 (BioGRID) [PMID 18951956]; GOPC (IntAct) [PMID 26617989]; HNF1A (BIND) [PMID 14988562]; HNF4A (BIND) [PMID 14988562]; LRRC8E (BioGRID) [PMID 33961781]; PRMT5 (BioGRID/HPRD) [PMID 10734105]; RNF185 (BioGRID) [PMID 33961781]; SLC27A3 (BioGRID) [PMID 33961781]; SNTA1 (BioGRID) [PMID 15123239]; SSRP1 (BioGRID) [PMID 33961781]; SST (HPRD) [PMID 1346068]; SSTR5 (IntAct/HPRD) [PMID 10713101, 15247250]; SUPT16H (BioGRID) [PMID 33961781]; TMEM259 (BioGRID) [PMID 33961781].
SSTR1 is in a complex with PDZK1 (CORUM) [PMID 22528496]; PLCB3 (CORUM) [PMID 22528496].